# orofaciodigital syndrome XVII

Organism: Homo sapiens
Source: Alliance of Genome Resources disease annotations
Evidence codes: IAGP association of genotype and phenotype

An orofaciodigital syndrome that has material basis in homozygous mutation in the INTU gene on chromosome 4q28.

Associated genes (1):
- INTU (inturned planar cell polarity protein): implicated, IAGP

Identifier: DOID:0080289
Synonyms: OFD17; OFDS XVII; oral-facial-digital syndrome, type XVII; OROFACIODIGITAL SYNDROME 17
Parent terms: is a autosomal recessive disease; is a orofaciodigital syndrome
